FAM120A K562
Homo sapiens, ENCODE eCLIP, as collected in the RBP Gene Set Collection v1.0

Content: genes whose RNA carries reproducible eCLIP peaks of the protein in the named cell line

Bound RNAs (1818):
TMEM238, TRIM44, BTF3L4, PEA15, GPI, MIR142HG, CDYL, SNX12, AFF1, CDC50A, C5orf22, DSTYK, U2SURP, CALM3, MRPS30, ANKRD11, CPD, H2AZ2, ASMER1, RHBDD1, TTC31, STX16, GOLIM4, NBN, BTG1,
UNG, HECTD3, PSMF1, SEMA4C, PTK2B, DCAF16, TAOK3, FYTTD1, ENOPH1, ULK1, XPO1, PCYOX1, PBXIP1, ZNF512, LASP1, RTF1, SRSF1, MINK1, RBM8A, KIAA0319L, SOD2, ZBTB34, FOXO3, TMEM245, DCAF12,
CPSF2, PRMT6, SRP14-DT, PTP4A3, AK2, SACK1H, THRAP3, JOSD1, PGAP6, TMEM129, SIGMAR1, LMNB1, EXOC5, SAP25, ARMCX3, MMP17, G3BP2, PITPNM1, FAM199X, SEPTIN11, ANGPT1, USP14, YWHAZ, EIF2S1, AP3S2,
CUL5, SART1, CEP57, TRIM52-AS1, LSM14B, RSBN1, STAT5A, RC3H1, ASAH1, LTN1, NECTIN2, CHMP1B, C21orf58, MIR17HG, SERINC2, GRB10, ZMYM4, LSG1, FOXJ2, TMEM248, AKAP17A, ZFP91-CNTF, SNX9, MAGT1, UBQLN1,
ATN1, TLE3, ZNF775, SMARCD2, MBD3, LYRM1, ANKMY1, PLPBP, GPATCH11, BFAR, FBXO45, BKGD, MRM1, POLR2E, HNRNPUL2-BSCL2, RAPGEF6, GATD1, HNRNPA0, APBA2, BAHCC1, SZRD1, RANGAP1, ADAMTS14, NAMPT, CSNK2A1,
PTGDR2, RNF227, RPL28, NEK9, MIR210HG, ACTR3, CCT6A3P, FAM20B, UBTF, MCFD2, MPZ, CHP1, XPO7, JUN, TXNRD2, TAF8, RAC3, SON, COX7A2L, ZFYVE28, CTDSP2, NRIP1, WNK1, FAM13B, GM2A,
ARLN, GABRG3, NUDT21, RNASEH1, PTP4A1, REST, CEP170B, MSN, SENP3-EIF4A1, RXRA, CLPX, USP22, ARHGEF1, TIAL1, ADD1, TMEM209, LYZ, BAZ1B, IGFBP4, CBFA2T3, SENP5, UHMK1, FLNB, NADK2, CTBS,
GRAMD1A, ZNF581, MCUR1, AMFR, KAZN, ISY1, PRKAR2B, BAZ2A, SCD, HMBOX1, FTCD, ARHGAP6, STX7, MTCH2, INIP, ANKRD52, HYCC1, PPP2R5D, SAR1B, CD82, TXNDC12, USP12, PIM1, ATF6, PTBP1,
LRRC58, GNB1, PSMD5, AHRR, GDI1, VMA21, IL6ST, PFKFB2, RNF11, PHACTR4, SPIN1, IPO7, ELL, SLC48A1, PRKAR2A, EIPR1, EYA3, PISD, ARF4, PDIK1L, ARHGEF12, PDIA6, CALU, ADO, TFPT,
XPO4, ZNF580, PIGK, KDSR, NAA25, MGAT5, GTPBP10, CAPN15, SET, CALCOCO2, MAP4K4, PIK3CG, TMED10, SLC25A44, GSPT1, EDEM3, GRK3, SNAP29, CTCFL, TMOD3, NUDT3, LAPTM4A, CD151, CHERP, TGFBR3,
ABHD17A, CASP2, SS18, SESN2, CTTN, DYNLL2, EIF5A, KIAA1958, CDCA5, POGZ, POLR2H, GANAB, PFKL, VPS35, SRGN, PIP5K1C, XPR1, FBXL20, LIMS1, RNFT2, SUN2, XPO5, NCKAP1, EIF2AK2, COPZ1,
YKT6, NDFIP1, SOCS7, NSD1, CNPPD1, LPIN2, ZNF316, DTX2P1, RNF187, SUPT4H1, SMAP1, TNKS, HNRNPU, CFD, AMD1, STX16-NPEPL1, RAB21, WDR5, NLK, GATA2-AS1, ACVR2B, GALNT2, SNX27, LAMP1, GAPVD1,
COPG2, CTDSP1, TULP4, SLC66A3, COQ7, TMEM158, XXYLT1, CS, ATP11B, ORMDL3, DCP1A, INO80D, FOXRED1, AMMECR1, RAB10, SKA2, HCCS, OTUD7B, EGFL7, PNMT, TMEM192, GIGYF2, PLXNA1, FGF11, PEX26,
C6orf89, FGFRL1, NOP9, MRPS35, ATF7-NPFF, MIR497HG, CHD9, TM9SF3, LIN7C, TPGS1, CASP3, SMAD4, CSRP1, MANEA, MAP4, AKT2, AQP1, ATRN, GRK2, CCDC6, CALM1, MED22, XKR3, B3GNT5, PPP1R3E,
MPZL1, TTC1, POLR2M, STK24, ARL5A, KDM5B, EPIC1, BCL2L1, KDM5A, HAPSTR1, WIPF3, GNA13, NHSL3, HLA-E, GRB2, TAOK1, OSBPL5, AAK1, TCF3, TOR1AIP1, LCLAT1, ARNT, RFWD3, LRFN1, HNRNPUL1,
NAPG, DLG4, HOXB7, AK3, TAF1B, MEGF9, PGAM5, RPS10-NUDT3, KCTD20, SMARCC1, QKI, PABPN1, NFIX, TEX264, HOXB4, PI4K2A, TLCD4-RWDD3, MAFG, PITPNA, MLEC, AQP3, NME4, EIF4EBP2, NR2F2, AASDHPPT,
SRPRB, ZNF787, PRPF19, RAB8B, UBE2J2, EDEM1, PALS2, EIF2S3, ACTN4, RCC1, ST3GAL3, POM121C, PRPS2, NFATC3, ZNF395, MEX3D, MEF2C, ZNF687, SND1, NIPA2, PCNT, ZNF707, TCAF1, ILF3, RPRD1B,
TTL, MIER1, POLR3A, DHX33, GATAD2A, NELFB, ABI2, ATG12, RUNX1, RNASET2, STRN, YTHDC1, STIM1, ALDH5A1, SPTLC2, TMEM120B, BCAT2, TRIM25, PTPN9, PLIN3, CGGBP1, BAG4, ATXN7L3B, ARHGAP19, EP400,
MIR210, BBX, BOLA3-DT, STX3, PKP3, NUMBL, TSLIG3A, NSD2, CPPED1, TCAIM, RRP15, PKP4, DCAF17, TBC1D5, TMUB1, KLHDC4, BMI1, ZNF619, PYGO2, ZKSCAN1, STAT3, KCNH2, ADAR, TMEM106B, CBX5,
CUX1, STXBP2, HDAC11, ARPC4-TTLL3, CCDC106, CIAO1, H3C10, TCF25, SPATS2, HELZ, USP24, TPCN2, NRARP, PNRC2, TMEM50A, MBLAC2, C6orf62, PGPEP1, BLOC1S6, ZDHHC9, ACSL1, RBM22, SPC24, CXXC5, WASF2,
BAHD1, ATP6V1A, TFG, PPP2CB, SKA1, RAB5B, ZFYVE27, DMPK, AKAP19, PAN3, TMEM242, TSNAX-DISC1, CNN2, FZD5, ITM2C, SH3BGRL2, UGGT1, STX12, CMIP, ARIH1, SREK1IP1, MYDGF, RFC1, PLEKHA8, DAGLB,
ARID3B, NIPAL3, GIT1, NR3C1, R3HDM4, CALM2, CERS6, ARHGAP35, SF3A1, EHMT2, HIGD1A, TWSG1, NCR3LG1, SLC9A1, GRPEL1, CEP85, ARHGAP5, ARFRP1, TERF2, PPM1H, TENT5C, NSF, GIPR, PDE11A, PRNP,
SGTA, EIF1AD, PDXK, SREBF2, ZNF620, PRPF40A, MAPRE2, PSME3, UBE4B, RHPN1, MROH1, EFHD2, MAN1A2, KAT8, STAU2, CARM1, WDR36, PANK3, PHF19, CBX1, PLEKHB2, RBM27, ENDOD1, APOBEC3C, ZNF146,
UBE2G1, SDCCAG8, KBTBD11-OT1, HOXB3, ATF6B, AP2B1, AGO2, GAS6-AS1, STMN3, LMAN1, NUFIP2, CTBP2, RFC5, MOSPD2, KLF9, DPP9, WDR1, RAD54L2, TRAF2, LINC02864, WDR48, CBL, EFCAB14, TNK2, ZC3HAV1,
USP27X, ACTR1A, SAMHD1, ROR2, CELF2, CDKN1B, HMGCR, ADI1, ARHGAP11A-SCG5, TMEM109, MIDEAS, FAM76B, TXNIP, TRAPPC2, OSBP, NARS1, ZFAND3, RPE, PHACTR1, RPS6KB1, SKI, AKIRIN2, LBH, MAPKAPK2, TMBIM6,
LIG4, NOL4L, NCOR2, RBBP4, ERO1A, ZBTB18, GRAP2, TLCD4, PEX5, SKP2, TSLIG3B, MRPL30, DDX39A, ZNF514, PKD1P6-NPIPP1, MRFAP1, SH3GLB1, HOXB8, RAB7A, PGAP2, ZBTB33, BPNT2, TNPO3, PKNOX1, BLTP3A,
PIK3CB, AP3M1, SLC66A2, GNAS, CARS2, RABL6, PCF11, TNPO1, SCOC, ALDH1A2, PEX19, TGIF2-RAB5IF, LINC00963, CMBL, NONO, ACAP2, FOXJ3, BMP2K, GYPE, DENR, LIG3, TADA1, ZFP91, TMED9, NUDT16L1,
ZEB2, TTC3, CNOT2, AP3D1, GATAD2B, RALGDS, CHID1, ASH1L, ARPC4, HES6, AGK, ADIPOR2, GPALPP1, LMBRD2, RAI14, LYRM7, ERGIC1, CBLL1, CCT6A, CLUH, NAA11, IGFL2-AS1, NFATC1, SFT2D2, CCND2,
CMTR1, RSL1D1, ETV3, CLIC4, MAD2L1, PRMT1, NUP58, SEPTIN9, WDR4, MSL2, MLF1, EIF5, PNMA8A, ZBTB11, UBE2R2, KDM2B, SHC1, KDM1B, PKD1P6, SNRPD1, SLC25A51, TIMM13, MAPRE1, ATP8B2, JAG2,
HIC2, BRD9, C11orf58, PRKAR1A, SORT1, DIPK1B, DYNC1LI2, FBXL19, PITPNB, MEGF6, FAM178B, LEPROTL1, DYNC2I1, CLTCL1, BCL2L11, HMGN4, B4GALT1, PNPLA7, UBXN6, TIPRL, ZDHHC18, TMEM167A, HAUS5, QNG1, SDHC,
WDR77, TOR3A, ANXA5, RAB11FIP4, VHL, PI4KA, PHPT1, ADAM17, SYVN1, CNP, PAK4, PTTG1IP, RAB35, MICAL2, COLGALT1, ETNK1, MIS12, INCENP, BCL9L, GRAMD4, PTBP3, SIKE1, MBOAT7, GUCD1, G2E3,
TRAPPC9, SLC7A6, KDM4B, CCDC26, ACTR2, ATG16L1, GPSM1, C1QBP, CORO1C, VDAC1, EHD4, WDR27, LINC01237, TAL1, MCM10, SEC24A, ST6GAL1, ARPP19, NUDT19, ACTG1, STX6, RYBP, YWHAQ, TMEM87B, OSBPL3,
RIMOC1, CEP68, HIPK2, CBX3, MAFK, CDCA4, PRR13, SSR1, AIRIM, RNF169, FBXL18, VAPA, SLC39A1, SF3A3, NFIC, NR6A1, TRIM13, DNM1L, EEF1D, LYN, TMEM263, ECE1, MFN2, XIAP, CREG1,
ELAVL1, CLCC1, SEMA7A, VASP, CLDN12, BST2, SPPL2B, SRSF5, MED1, PTPA, STAT5B, ZFX, DTX3L, COX15, HOXB9, NLN, CHLSN, TRAF7, PRSS21, STAR, MRPS10, FAM114A2, SLC31A1, DDX17, NCOA4,
MARCHF5, MMGT1, AK4, ZNF740, CNDP2, CSNK1A1, SLK, ATXN7L1, MFHAS1, KIF2A, LRRC47, SORD, NOLC1, MAD1L1, ZSWIM9, TAF4, ZFPM1, PPP6C, TMPO, SYNCRIP, C11orf24, YIPF6, CCDC47, RAD21, TBC1D24,
TPRG1L, FNIP1, COL18A1, NACC1, DAZAP2, AKNAD1, NUB1, CTNNB1, RPS6KA3, CNIH1, LMO4, SDF4, PTGFRN, ZNF384, MAPK14, FAM168A, PREPL, CNOT6L, LZIC, MRPS6, ZNF24, TNRC6B, SMU1, PDAP1, ISOC1,
IGF2BP1, HNRNPA1, PPP1CB, GAK, PPP1R8, NUCB1, TMEM74B, NIBAN2, SLC7A8, ATXN7L3, MAK16, GCLM, WNT5B, RTN3, HSALR1, CNOT7, RBM28, PTPN12, DNAJB14, CEBPZOS, PPIF, ANAPC13, MOB3B, GSK3B, NF1,
ATF7, WDFY1, MED13L, C1orf159, SS18L1, RFFL, SPCS2, C17orf58, PLPPR3, SERINC5, UBE2V2, YWHAG, KCNN4, PPP3R1, C1orf198, ACBD3, RAC1, TPM3, NAGA, ASPH, STXBP5, NAPA, SNX8, PNPO, BCAT1,
CCNY, NOTCH1, RLF, RABGAP1L, COMT, SERBP1, ENSA, CLASP1, TNRC18, CPSF7, ATG13, GTF2A1, PGRMC2, ZBTB44, ALKBH5, RPIA, MIDN, TCFL5, CNOT1, TMX4, TFDP1, SBNO2, GMCL1, NCOA3, GSTCD,
LPIN1, LLGL1, MYH9, DDX3X, RBM3, SELENON, CSNK2A2, KIF13A, KPNA4, SMYD5, FOXK2, ZMAT3, METTL22, PPM1F, ALKBH4, PDCD6IP, AZIN1, KDM4A, HNRNPA3, PPP2R5C, DCAF10, SEH1L, POU2F1, ANP32A, PAQR3,
FKBP8, SRRM2, MOB1A, MIR4724, GOLGA3, U2AF2, UBP1, DHTKD1, MTPN, PSTPIP2, ZNF768, PTGES3, SACK1A, ZDHHC3, CD81, PDCD6-AHRR, LAMP2, API5, TRIM56, CTSZ, FOXP1, ASMTL, STXBP4, CCNI, DR1,
MRPL49, SYAP1, KDELR1, IRF2BP2, SRXN1, DCTN5, EHD1, KIF5B, SLC25A32, LAPTM5, RDX, EIF4A1, CHD2, TRAPPC3, WTAP, OXSR1, SLC44A2, CCNF, MGME1, QPRT, PRRC1, SGO1, STRBP, SLC39A9, NDST1,
NKIRAS2, ZNF664, PPIP5K2, SLC4A2, ZNF800, SLC25A24, PACSIN2, TSPAN31, DIAPH1, SPN, BSG, CASP9, AGAP1, CDK12, DCUN1D4, MEX3A, PIAS3, HYOU1, DOHH, RNF40, PBX2, USP37, NEMP1, MECP2, ARHGAP19-SLIT1,
MTMR4, PGK1, RFLNA, NCBP1, MRAP2, TOR1AIP2, TOMM20, FYB1, C8orf33, ZNF3, ISY1-RAB43, GOSR1, PARP16, AKIRIN1, NAA15, UNKL, CELF1, PPP1R9B, LRRC4B, KDELR2, SNRPD3, TM7SF3, PJA2, MIMS2, ERAP1,
SNORC, BRD4, UBR7, RAB12, DRD4, PPM1B, PIP4K2B, EIF3E, DAZAP1, GNS, CTSD, RBPJ, AZU1, SLC39A7, DYRK3, SLC25A22, STON2, PUM2, TCF20, SCAF11, AHCYL1, YTHDF3, STX2, RAC2, YOD1,
RNF213, TMEM201, GORASP1, ARHGDIA, ATP2B4, SMARCA5, AP2A2, KMT2D, LINC00482, GNPTG, CENPA, CHST11, STAT6, BRF1, TXN2, SSBP3, TMED5, TOMM70, MACROH2A1, ARHGEF10, SUDS3, LCP1, MIEF1, CTIF, DAP,
OPLAH, SLC35F6, FAM120A, PSMD11, ARF3, CPED1, TSPAN14, RAB5A, PPP1CC, ESRRA, MIMS1, UBE2L3, ABCA7, CD2AP, SLC25A30, MACROD1, SEL1L, AKT1, SLC38A2, NUP43, PCBP2, RUSF1, CDC34, SLC5A3, BAG5,
LMTK2, CDV3, SLC38A1, ZKSCAN8, GPR107, HHEX, PA2G4, NIPSNAP1, OGDH, LARP1, PPHLN1, RCC2, TC2N, PLCG1, ZNF467, ACTMAP, GOSR2, DUS4L-BCAP29, PUS7L, GNAL, PLOD1, RCSD1, YME1L1, VPS4A, ARPC5,
E4F1, RAB27A, DLST, RAN, UBE2J1, LRRC8A, WIPF2, AFF4, MTMR2, RRM2B, FKBP4, GATC, ABHD18, RANBP10, CORO2A, MARCHF8, E2F3, UFM1, ABCE1, LMNA, PRKCA, C6orf120, STK26, SLC35E1, ZC3H3,
DEF8, MACO1, EXD3, URM1, UBE2K, TMED8, SP6, RNF141, KDM3B, SRPRA, STK40, SPTY2D1, FAXDC2, CHCHD4, SRPK1, SLC7A5, RAP2C, BCOR, LMNB2, GATA2, GPATCH8, CBX8, VGLL4, IBA57, SFPQ,
ALDH16A1, TMEM65, TMEM268, RRM2, LINC01215, SRP9, HMGCS1, JAK2, PAPOLG, PSMB2, ISYNA1, NDRG2, HNRNPUL2, RASA3, XPOT, MAZ, HP1BP3, VAPB, FTO, FSCN1, DNAJC6, GNPDA1, ERF, MLLT1, SEPTIN8,
SNUPN, SLC35F5, RANBP1, DDX6, RLIM, PHF5A, PLA2G12A, RALBP1, RAB31, SDHD, TAB3, SSR3, KXD1, SLC1A5, MARCKSL1, POLR2K, RNF215, INPP5A, ARRDC4, MIR4435-2HG, MAP2K2, ZYG11B, CD24, PHF13, ANP32E,
CEP72, CSNK1D, FAM117A, MBOAT2, TMED7-TICAM2, SPTSSA, PCSK6, DERPC, HACD3, FADD, CBX7, UBXN7, PAK2, CDC27, NCAPG2, RAB11FIP3, CD46, HOOK3, TNPO2, SLC75A1, CRIPT, AAGAB, GLYR1, GTPBP6, ACLY,
RNF2, TMED7, CNOT9, DUSP3, PPP2R5E, LINC02878, SPCS3, ST3GAL2, SLC7A1, ZNF200, PPP2R3B, CCND3, USP15, ZNF385A, COQ8A, CREB3L2, ELK1, FZR1, RAB29, APPBP2, LINC02320, RNF168, NRIP3, CHRAC1, EOLA2-DT,
ERLIN2, TRAF6, TGFBR1, ZMIZ1, PPIG, ARL15, TAB2, GNPNAT1, TMT1A, STIP1, ACSF3, TFAM, GABBR1, MKNK2, SERPINH1, SRSF4, DNAJC3, LNPEP, SELENOI, SLC25A38, MIR3667HG, ZMAT2, ZNF275, CIC, MRTO4,
OAZ1, GNB4, PCGF3, TRAFD1, IDH2, ZMYND19, PIEZO1, BOP1, ATF7IP, BCAP29, METTL2B, CRK, ATXN2L, TRIM35, SEC22B, ARID3A, CDK2, TRIM65, DTX2P1-UPK3BP1-PMS2P11, CERS2, DDI2, ZZZ3, CLOCK, PABPC4, NOXA1,
MTR, DVL1, TMBIM1, NDRG1, SMCHD1, AEN, SDC3, PHF6, DCTPP1, CD59, FKBP5, TCEA1, ACVR1B, AGPAT3, MRE11, BBC3, B4GALT5, CYB5B, RNF44, RBBP5, STMP1, DPH7, IDE, NCOA2, GTF3C4,
FAM53C, PRKCI, TMEM33, PPIL1, THRA, MCCC2, ZNF281, RNF24, CCDC9, TRIM33, IER3IP1, TGM2, PRPF4, MED16, MAX, PPP2R2D, WDR26, PER3, ARHGAP11A, SNAP23, SLC25A17, VCL, POTEE, PLEKHA2, DSG2,
EGLN3, ABCC4, DNAJC11, ZFP36L2, SPAG9, NFE2L1, SAP130, MARCHF6, AHNAK, MAPK1IP1L, OSBPL8, ASAH2B, IQGAP1, CCDC174, YY1, GSE1, SMG7, TMEM167B, METTL16, SURF4, WDR43, FAM8A1, CDC42EP4, ACAP3, IER2,
ZNF609, ZNF445, VAMP3, SRSF6, NUP155, TMED4, TGOLN2, MRS2, HSDL2, PHACTR2, SRF, TBC1D22B, MSL1, RHOA, FAM168B, UBE2Z, FBRSL1, SP1, POLR1G, FUS, NPM1, VIM-AS1, POLA1, SMARCD1, SNAPC5,
PRPS1, HNRNPD, ZC3H7B, CREBBP, NDE1, PTPN11, MNMIP1, CHTF8, Y_RNA, BIRC6, NUCKS1, PTPRS, TRMT1L, MRPL42, HMGB1, FHL3, CEP20, PIAS4, FOXO4, SNX10, RNF182, IMPA1, TPTEP1, KLF13, RPL22,
HDGF, RNF41, MDH2, SAE1, BTRC, C1QTNF12, EXOSC2, GTF2E1, FEM1B, OPA3, RHOBTB3, SREBF1, CRCP, EMC1, LTB4R2, VAT1, KHSRP, MBD2, CBX4, SIK3, E2F7, FBXO16, APH1A, KNL1, RRN3,
LARP4, ILRUN, LATS1, LSM14A, DHRS3, POLE, MRPL19, TMEM181, GGA3, COTL1, TMEM170A, ELF4, POLR2C, COLGALT2, TAF12, TFRC, SNX18, RBM15, BCL2L2-PABPN1, YRDC, HNRNPAB, INAFM1, AGO1, DDX19A, ATL3,
PRKACA, RPRD2, ZNF512B, ORC2, MED8, ZNF518B, IKZF1, XK, MXD1, SERF2, CDC42, SERINC1, ADGRE5, DYRK1A, ARCN1, AFG2A, PRR11, ATP11A, CBX6, TOMM34, DFFA, PLEC, SMYD3, ETF1, SSBP2,
CHMP4B, TMC6, RALB, ZBED6, EEF2K, KLHL11, RAD23B, AHDC1, EPB41, GPATCH2L, EXT2, SCARB2, FBXW11, DCAF7, CPNE3, SMG1, SLC12A7, TAPBP, CADM4, TFDP2, SAR1A, MICALL2, RMND5A, VTA1, TMEM97,
JARID2, DCTD, UBE2H, OS9, KPNB1, CD99, CCDC117, FADS2, IRGQ, IGF2BP2, MXI1, NAA50, BRD3, ZCCHC24, DIP2B, TOR4A, CMPK1, KLF16, GTF2IRD1, BDP1, CERT1, SAMD8, TBKBP1, JPT2, ARHGEF2,
GLE1, SUMO3, MAN1A1, PPT1, ABHD4, MAP2K7, IGF2BP3, MTA2, SLC16A1, DCTN4, PRKAB1, PCTP, N4BP2, ADIPOR1, DTX2, CCNT1, PIM2, IMP4, MKLN1, ACTN1, MSI2, MLXIP, NORAD, ZBTB7B, PTMA,
THUMPD3-AS1, MTPAP, WARS1, PTP4A2, THOC2, TGIF2, PAIP2, OTULIN, CCDC50, SUB1, NDUFB5, SNX19, PPP1R12C, ERMP1, SH3BP5, C10orf95-AS1, CAVIN1, BUB3, SCAMP4, PAQR8, MYADM, LINC02977, SLC25A37, BCL2L2, ACACA,
HSPA4, RBM14-RBM4, ASPNAT, AGRN, PTER, PUM1, TLE5, SLC25A42, TTLL12, YIF1B, SNRNP27, LARS1, BCL2L13, ATP5MC3, HNRNPC, CDK6, MTCL2, ATF2, EFHC1, ATP9B, SAMD4B, HPCAL1, ZNF770, VPS26B, PSAP,
IDS, CTBP1, B4GALNT4, ATP13A3, CAB39, F11R, ZNF428, PSME4, TMEM9, LRRC41, MOB1B, SPOP, HIRA, KAT6A, NRAS, SMIM13, ABHD2, ARHGAP22, MFGE8, ZBTB12, KDM7A, CDC23, KDM2A, PURB, IRS2,
FGF2, SPDYA, AKAP11, RAP2B, YWHAB, DLAT, TMED2, EIF4B, KCTD15, SLC19A1, SSBP4, STYX, TSNAX, ZDHHC5, ADD2, PRKAG1, WDR82, G3BP1, USP49, MED29, C22orf39, ZNF217, HCG18, KCNIP2, TMEM164,
ZNF106, PIP4K2A, DDX42, NFAT5, CAPZB, INPPL1, ADARB1, ITCH, EHMT1, SNX3, ZBTB7A, EEIG2, LIX1L, AP1G1, CDC25A, GRK5, PAFAH1B2, HS2ST1, NFATC2, DBNDD1, MTMR1, ATF4, PDLIM5, RAB5C, SH3PXD2A,
TFAP4, ZC3H11A, MARK2, PRRC2B, RO60, UNC5B, LONP2, OSBP2, YPEL5, ZGPAT, GOLPH3, XBP1, UFL1, MCM6, GNAI2, PTPN1, GPD1L, UBE2D3
